# cytoskeleton-dependent intracellular transport

Organism: Xenopus tropicalis
Source: Gene Ontology annotations
Aspect: biological process
Evidence codes: IBA biological aspect of ancestor; IEA electronic annotation

The directed movement of substances along cytoskeletal fibers such as microfilaments or microtubules within a cell.

Genes annotated directly (3):
- ccdc88b (coiled-coil domain containing 88B): involved in, IBA
- map6 (microtubule associated protein 6): involved in, IBA
- myo10 (myosin 10): involved in, IBA

Genes annotated directly: acts upstream of or within, IEA | involved in, IBA (5):
ccdc88a, ccdc88c, hook1, hook2, hook3

Further genes annotated to more specific terms (71):
- actr10 (actin-related protein 10 homolog)
- ap3b1 (adaptor related protein complex 3 subunit beta 1)
- ap3b2 (adaptor related protein complex 3 subunit beta 2)
- ap3d1 (adaptor related protein complex 3 subunit delta 1)
- arl10b (ADP-ribosylation factor-like 10B)
- arl8a (ARF like GTPase 8A)
- arl8b (ARF like GTPase 8B)
- armc10 (armadillo repeat containing 10)
- bicdl1 (BICD family like cargo adaptor 1)
- bicdl2 (BICD family like cargo adaptor 2)
- bloc1s1 (biogenesis of lysosomal organelles complex 1 subunit 1)
- bloc1s2 (biogenesis of lysosomal organelles complex-1, subunit 2)
- borcs5 (BLOC-1 related complex subunit 5)
- ccdc186 (coiled-coil domain containing 186)
- cep131 (centrosomal protein 131kDa)
- cilk1 (ciliogenesis associated kinase 1)
- cln3 (ceroid-lipofuscinosis, neuronal 3)
- copg1 (COPI coat complex subunit gamma 1)
- copg2 (COPI coat complex subunit gamma 2)
- daw1 (dynein assembly factor with WDR repeat domains 1)
- dtnbp1 (dystrobrevin binding protein 1)
- dync1i1 (dynein cytoplasmic 1 intermediate chain 1)
- dync1i2 (dynein, cytoplasmic 1, intermediate chain 2)
- dync2i1 (dynein 2 intermediate chain 1)
- dync2i2 (dynein 2 intermediate chain 2)
- dync2li1 (dynein, cytoplasmic 2, light intermediate chain 1)
- dynll1 (dynein light chain LC8-type 1)
- f8a1 (coagulation factor VIII)
- hap1 (huntingtin-associated protein 1)
- htt (huntingtin)
- ift122 (intraflagellar transport 122)
- ift140 (intraflagellar transport 140)
- ift172 (intraflagellar transport 172)
- ift25 (intraflagellar transport 25)
- ift27 (intraflagellar transport 27)
- ift43 (intraflagellar transport 43)
- ift46 (intraflagellar transport 46)
- ift52 (intraflagellar transport 52)
- ift56 (intraflagellar transport 56)
- ift57 (intraflagellar transport 57)
- ift70a (intraflagellar transport 70a)
- ift74 (intraflagellar transport 74)
- ift81 (intraflagellar transport 81)
- ift88 (intraflagellar transport 88)
- itf54 (intraflagellar transport 54)
- kif1a (kinesin family member 1A)
- kif1b (kinesin family member 1B)
- kif28 (kinesin-like protein 28)
- kif3a (kinesin family member 3A)
- kifbp (kinesin family binding protein)
- lca5 (LCA5, lebercilin)
- LOC100497171
- mak (male germ cell associated kinase)
- mgarp (mitochondria localized glutamic acid rich protein)
- nde1 (nudE neurodevelopment protein 1)
- ndel1 (nudE neurodevelopment protein 1 like 1)
- rhot1 (ras homolog family member T1)
- rhot2 (ras homolog family member T2)
- spast (spastin)
- spg11 (SPG11, spatacsin vesicle trafficking associated)
- ssx2ip (SSX family member 2 interacting protein)
- ssx2ipl (synovial sarcoma, X breakpoint 2 interacting protein like)
- stau1 (staufen double-stranded RNA binding protein 1)
- sybu (syntabulin)
- tmem108 (transmembrane protein 108)
- trak1 (trafficking protein, kinesin binding 1)
- trak2 (trafficking protein, kinesin binding 2)
- ttc21a (tetratricopeptide repeat domain 21A)
- ttc21b (tetratricopeptide repeat domain 21B)
- wdr19 (WD repeat domain 19)
- wdr35 (WD repeat domain 35)

Identifier: GO:0030705
Parent terms: is a intracellular transport
Child terms with annotated genes: transport along microtubule (69); vesicle cytoskeletal trafficking (18)
